microRNA set: selenocysteine biosynthetic process (GO:0016260)
Species: Mus musculus
Database: miEAA, GO Annotations indirect mature

microRNAs (2):
mmu-miR-301b-3p, mmu-miR-34b-5p
